Organism: Homo sapiens
Source: Alliance of Genome Resources disease annotations
Evidence codes: IAGP association of genotype and phenotype

Associated genes (1):
- TRPC3 (transient receptor potential cation channel subfamily C member 3): implicated, IAGP

Disease: cerebellar ataxia type 41
An autosomal dominant cerebellar ataxia that has material basis in heterozygous mutation in the TRPC3 gene on chromosome 4q27.
Identifier: DOID:0111744
Synonyms: SCA41; spinocerebellar ataxia 41; SPINOCEREBELLAR ATAXIA TYPE 41; TRPC3-RELATED CONDITION
Parent terms: is a autosomal dominant cerebellar ataxia
